digestive tract
Caenorhabditis elegans, Alliance of Genome Resources curated wild-type expression

inner tube of two concentric tubes that make up the body

Identifier: WBbt:0005743
Parent terms: is a body region
Child terms with annotated genes: pharynx (2100); intestine (2610); stoma (10)
Further genes annotated only to more specific terms: 3459

Genes expressed here (9):
- aly-2 (Chromatin target of PRMT1 protein C-terminal domain-containing protein): (L3 larva Ce, in situ reporter) PMID:22901814
- atf-2 (Transcription factor atf-2): (Nematoda Life Stage, in situ reporter) PMID:16310763
- ceh-38 (Homeobox protein ceh-38;One cut domain family member): (L2 larva Ce, in situ reporter) PMID:22901814
- dpl-1 (Transcription factor dpl-1): (L2 larva Ce, in situ reporter) PMID:22901814; (L1 larva Ce, in situ reporter) PMID:22901814
- ham-1 (Stork-head box protein ham-1): (L1 larva Ce, in situ reporter) PMID:22901814
- mml-1 (BHLH domain-containing protein;Protein WBSCR14 homolog): (L2 larva Ce, in situ reporter) PMID:22901814
- sma-9 (Transcription factor sma-9): (L2 larva Ce, in situ reporter) PMID:22901814
- W03F9.2 (C2H2-type domain-containing protein): (L1 larva Ce, in situ reporter) PMID:22901814
- ztf-7 (Zinc finger protein ztf-7): (L4 larva Ce, in situ reporter) PMID:22901814
